Organism: Homo sapiens
Source: Harmonizome dataset DGIdb Drug Targets 2026
Set type: drug
Association: protein-drug associations by data aggregation and curation
Measurement: association by data aggregation

Genes (11):
CFH, C5, CHRNA5, AQP4, CHRNA6, CHRNE, CHRNB1, CHRNA3, CHRNA1, CHRNA4, CHRNA7

Gene list: ECULIZUMAB
Link: https://dgidb.org/results?searchType=drug&searchTerms=ECULIZUMAB
